Set: STI1
Organism: Saccharomyces cerevisiae
Source: YeastEnrichr library PPI Hubs BioGRID 2018
Set type: interaction partners of the named gene

Genes (65):
- SSA1 (Hsp70 family ATPase SSA1)
- UBC
- TRIM27
- TMA108 (Tma108p)
- HSP104 (chaperone ATPase HSP104)
- SCP160 (Scp160p)
- HSP82 (Hsp90 family chaperone HSP82)
- AKL1 (serine/threonine protein kinase AKL1)
- SSA2 (Hsp70 family chaperone SSA2)
- MLP2 (Mlp2p)
- CPR6 (peptidylprolyl isomerase CPR6)
- PFU1 (Pfu1p)
- HRD1 (E3 ubiquitin-protein ligase HRD1)
- YKU80 (ATP-dependent DNA helicase YKU80)
- SBP1 (Sbp1p)
- EST1 (Est1p)
- TOM20 (TOM complex receptor protein TOM20)
- SSA3 (Hsp70 family ATPase SSA3)
- TOM70 (protein channel TOM70)
- SIP1 (Sip1p)
- SSE1 (adenyl-nucleotide exchange factor SSE1)
- RPT3 (proteasome regulatory particle base subunit RPT3)
- SSB1 (Hsp70 family ATPase SSB1)
- SSB2 (Hsp70 family ATPase SSB2)
- SNF1 (AMP-activated serine/threonine-protein kinase catalytic subunit SNF1)
- SSA4 (Hsp70 family chaperone SSA4)
- SMK1 (mitogen-activated protein kinase SMK1)
- NAB2 (mRNA-binding protein NAB2)
- SSE2 (adenyl-nucleotide exchange factor SSE2)
- PMP1 (proteolipid ATPase)
- HSC82 (Hsp90 family chaperone HSC82)
- RTC3 (Rtc3p)
- PUF3 (mRNA-binding protein PUF3)
- SEC27 (coatomer subunit beta')
- URA2 (bifunctional carbamoylphosphate synthetase/aspartate transcarbamylase)
- PRP4 (U4/U6-U5 snRNP complex subunit PRP4)
- TOM1 (E3 ubiquitin-protein ligase TOM1)
- TMA46 (translation machinery-associated protein TMA46)
- SUP35 (translation termination factor GTPase eRF3)
- IKS1 (protein kinase IKS1)
- SKP2 (putative SCF ubiquitin ligase complex subunit SKP2)
- SGT1 (co-chaperone SGT1)
- MYO1 (myosin 1)
- MEC1 (protein kinase MEC1)
- DHH1 (DExD/H-box ATP-dependent RNA helicase DHH1)
- MID1 (Mid1p)
- CCR4 (CCR4-NOT core exoribonuclease subunit CCR4)
- DCP2 (decapping enzyme complex catalytic subunit)
- UBA1 (E1 ubiquitin-activating protein UBA1)
- GAL4 (galactose-responsive transcription factor GAL4)
- CDC37 (Hsp90 co-chaperone CDC37)
- BFR1 (Bfr1p)
- SMC2 (condensin subunit SMC2)
- SSL2 (TFIIH/NER complex ATPase/helicase subunit SSL2)
- CDC7 (serine/threonine protein kinase CDC7)
- RPC82 (DNA-directed RNA polymerase III subunit C82)
- ISR1 (putative protein kinase ISR1)
- AHA1 (Aha1p)
- RPT5 (proteasome regulatory particle base subunit RPT5)
- RPN10 (proteasome regulatory particle base subunit RPN10)
- STI1 (Hsp90 cochaperone STI1)
- UBI4 (ubiquitin)
- CHC1 (clathrin heavy chain)
- RPN11 (proteasome regulatory particle lid subunit RPN11)
- VID24 (glucose-induced degradation complex subunit VID24)
